autosomal recessive nonsyndromic deafness
Danio rerio, Alliance of Genome Resources disease annotations

A nonsyndromic deafness characterized by an autosomal recessive inheritance mode.

Identifier: DOID:0050565
Synonyms: autosomal recessive deafness; AUTOSOMAL RECESSIVE NON-SYNDROMIC SENSORINEURAL DEAFNESS TYPE DFNB; NON-SYNDROMIC AUTOSOMAL RECESSIVE HEARING LOSS
Parent terms: is a nonsyndromic deafness; is a autosomal recessive disease; is a sensorineural hearing loss
Child terms with annotated genes: autosomal recessive nonsyndromic deafness 125 (1); autosomal recessive nonsyndromic deafness 122 (1); autosomal recessive nonsyndromic deafness 123 (1); autosomal recessive nonsyndromic deafness 117 (1); autosomal recessive nonsyndromic deafness 119 (1); autosomal recessive nonsyndromic deafness 121 (1); autosomal recessive nonsyndromic deafness 124 (2); autosomal recessive nonsyndromic deafness 106 (2); autosomal recessive nonsyndromic deafness 107 (1); autosomal recessive nonsyndromic deafness 108 (1); autosomal recessive nonsyndromic deafness 102 (1); autosomal recessive nonsyndromic deafness 103 (2); autosomal recessive nonsyndromic deafness 104 (1); autosomal recessive nonsyndromic deafness 12 (1); autosomal recessive nonsyndromic deafness 15 (1); autosomal recessive nonsyndromic deafness 18A (1); autosomal recessive nonsyndromic deafness 18B (1); autosomal recessive nonsyndromic deafness 1A (2); autosomal recessive nonsyndromic deafness 1B (1); autosomal recessive nonsyndromic deafness 2 (2); autosomal recessive nonsyndromic deafness 21 (1); autosomal recessive nonsyndromic deafness 22 (1); autosomal recessive nonsyndromic deafness 23 (2); autosomal recessive nonsyndromic deafness 25 (2); autosomal recessive nonsyndromic deafness 26 (1); autosomal recessive nonsyndromic deafness 28 (2); autosomal recessive nonsyndromic deafness 29 (1); autosomal recessive nonsyndromic deafness 3 (2); autosomal recessive nonsyndromic deafness 30 (1); autosomal recessive nonsyndromic deafness 31 (2); autosomal recessive nonsyndromic deafness 32 (3); autosomal recessive nonsyndromic deafness 35 (1); autosomal recessive nonsyndromic deafness 36 (3); autosomal recessive nonsyndromic deafness 37 (2); autosomal recessive nonsyndromic deafness 39 (2); autosomal recessive nonsyndromic deafness 4 (5); autosomal recessive nonsyndromic deafness 42 (2); autosomal recessive nonsyndromic deafness 44 (2); autosomal recessive nonsyndromic deafness 48 (1); autosomal recessive nonsyndromic deafness 49 (2); autosomal recessive nonsyndromic deafness 53 (1); autosomal recessive nonsyndromic deafness 59 (1); autosomal recessive nonsyndromic deafness 6 (1); autosomal recessive nonsyndromic deafness 61 (1); autosomal recessive nonsyndromic deafness 63 (1); autosomal recessive nonsyndromic deafness 66 (1); autosomal recessive nonsyndromic deafness 67 (5); autosomal recessive nonsyndromic deafness 68 (1); autosomal recessive nonsyndromic deafness 7 (1); autosomal recessive nonsyndromic deafness 74 (1); autosomal recessive nonsyndromic deafness 76 (1); autosomal recessive nonsyndromic deafness 77 (2); autosomal recessive nonsyndromic deafness 79 (1); autosomal recessive nonsyndromic deafness 8 (2); autosomal recessive nonsyndromic deafness 84A (1); autosomal recessive nonsyndromic deafness 84B (1); autosomal recessive nonsyndromic deafness 86 (1); autosomal recessive nonsyndromic deafness 88 (1); autosomal recessive nonsyndromic deafness 89 (1); autosomal recessive nonsyndromic deafness 9 (2)
Evidence codes: IEA electronic annotation; TAS traceable author statement

Associated genes (2):
- clrn2 (clarin 2): implicated, TAS PMID:33496845
- cdh23 (cadherin related 23): implicated via orthology, IEA based on CDH23 (Hsa)

Further genes annotated to more specific terms (111):
- tspearb (thrombospondin-type laminin G domain and EAR repeats b)
- pjvk (pejvakin)
- hgfb (hepatocyte growth factor b)
- espnla (espin like a)
- pkhd1l1.2 (PKHD1 like 1, tandem duplicate 2)
- adcy1a (adenylate cyclase 1a)
- esrrb (estrogen related receptor beta)
- espnlb (espin like b)
- s1pr2 (sphingosine-1-phosphate receptor 2)
- grb2a (growth factor receptor bound protein 2a)
- pkhd1l1.1 (PKHD1 like 1, tandem duplicate 1)
- tmtc4 (transmembrane O-mannosyltransferase targeting cadherins 4)
- serpinb1l3 (serpin peptidase inhibitor, clade B (ovalbumin), member 1, like 3)
- marveld2b (MARVEL domain containing 2b)
- grapa (GRB2 related adaptor protein a)
- esrp1 (epithelial splicing regulatory protein 1)
- dcdc2b (doublecortin domain containing 2B)
- ppip5k2 (diphosphoinositol pentakisphosphate kinase 2)
- ush1c (Usher syndrome 1C)
- tbc1d24 (TBC1 domain family, member 24)
- cdc14b (cell division cycle 14B)
- adcy1b (adenylate cyclase 1b)
- foxi3a (forkhead box I3a)
- elmod3 (ELMO domain containing 3)
- ildr1a (immunoglobulin like domain containing receptor 1a)
- slc26a4 (solute carrier family 26 member 4)
- gipc3 (GIPC PDZ domain containing family, member 3)
- pdzd7a (PDZ domain containing 7a)
- coch (coagulation factor C homolog, cochlin (Limulus polyphemus))
- lhfpl5a (LHFPL tetraspan subfamily member 5a)
- marveld2a (MARVEL domain containing 2a)
- grb2b (growth factor receptor bound protein 2b)
- grxcr1b (glutaredoxin and cysteine rich domain containing 1 b)
- whrna (whirlin a)
- wbp2 (WW domain binding protein 2)
- otogl (otogelin-like)
- cdc14aa (cell division cycle 14Aa)
- tmprss3a (transmembrane serine protease 3a)
- loxhd1b (lipoxygenase homology PLAT domains 1b)
- tspeara (thrombospondin-type laminin G domain and EAR repeats a)
- loxhd1a (lipoxygenase homology PLAT domains 1a)
- tmc1 (transmembrane channel-like 1)
- kcnj10a (potassium inwardly rectifying channel subfamily J member 10a)
- myo6b (myosin VIb)
- myo15ab (myosin XVAb)
- whrnb (whirlin b)
- tmem132e (transmembrane protein 132E)
- cib2 (calcium and integrin binding family member 2)
- tomt (transmembrane O-methyltransferase)
- ror1 (receptor tyrosine kinase-like orphan receptor 1)
- gpr156 (G protein-coupled receptor 156)
- grapb (GRB2 related adaptor protein b)
- tprn (taperin)
- ptprq (protein tyrosine phosphatase receptor type Q)
- clic5a (CLIC family member 5a)
- foxi3b (forkhead box I3b)
- cldn3d (claudin 3d)
- otofa (otoferlin a)
- kars1 (lysyl-tRNA synthetase 1)
- nars2 (asparaginyl-tRNA synthetase 2, mitochondrial)
- lhfpl5b (LHFPL tetraspan subfamily member 5b)
- ripor2 (RHO family interacting cell polarization regulator 2)
- otofb (otoferlin b)
- espn (espin)
- eps8b (epidermal growth factor receptor pathway substrate 8b)
- cldn2 (claudin 2)
- cabp2b (calcium binding protein 2b)
- foxi1 (forkhead box i1)
- lhfpl4a (LHFPL tetraspan subfamily member 4a)
- col11a2 (collagen, type XI, alpha 2)
- cabp2a (calcium binding protein 2a)
- clic5b (CLIC family member 5b)
- spns2 (SPNS lysolipid transporter 2, sphingosine-1-phosphate)
- stx4 (syntaxin 4)
- mpzl2b (myelin protein zero-like 2b)
- eps8l2 (EPS8 signaling adaptor L2)
- eps8a (EGFR pathway substrate 8, signaling adaptor a)
- triobpa (TRIO and F-actin binding protein a)
- tecta (tectorin alpha)
- otog (otogelin)
- myo3a (myosin IIIA)
- myo15aa (myosin XVAa)
- myo7aa (myosin VIIAa)
- hgfa (hepatocyte growth factor a)
- tmie (transmembrane inner ear)
- gas2b (growth arrest specific 2b)
- tmprss3b (transmembrane serine protease 3b)
- zgc:162472 (zgc:162472)
- met (MET proto-oncogene, receptor tyrosine kinase)
- afg2b (AAA ATPase AFG2B)
- ildr1b (immunoglobulin like domain containing receptor 1b)
- gab1 (GRB2 associated binding protein 1)
- serpinb1l1 (serpin peptidase inhibitor, clade B (ovalbumin), member 1, like 1)
- gjb3 (gap junction protein beta 3)
- msrb3 (methionine sulfoxide reductase B3)
- gjb8 (gap junction protein beta 8)
- cdc14ab (cell division cycle 14Ab)
- slc26a5 (solute carrier family 26 member 5)
- lhfpl3 (LHFPL tetraspan subfamily member 3)
- lhfpl4b (LHFPL tetraspan subfamily member 4b)
- zgc:173729 (zgc:173729)
- serpinb14 (serpin peptidase inhibitor, clade B (ovalbumin), member 14)
- pcdh15b (protocadherin-related 15b)
- pdzd7b (PDZ domain containing 7b)
- grxcr1a (glutaredoxin and cysteine rich domain containing 1 a)
- triobpb (TRIO and F-actin binding protein b)
- myo7ab (myosin VIIAb)
- si:ch211-137a8.2 (si:ch211-137a8.2)
- myo6a (myosin VIa)
- pcdh15a (protocadherin-related 15a)
- otoa (otoancorin)
